Organism: Homo sapiens
Source: miEAA, MNDR precursor

microRNAs (548):
hsa-let-7a-1, hsa-let-7a-2, hsa-let-7a-3, hsa-let-7b, hsa-let-7c, hsa-let-7d, hsa-let-7e, hsa-let-7f-1, hsa-let-7f-2, hsa-let-7g, hsa-let-7i, hsa-mir-1-1, hsa-mir-1-2, hsa-mir-100, hsa-mir-101-1, hsa-mir-101-2, hsa-mir-103a-1, hsa-mir-103a-2, hsa-mir-103b-1, hsa-mir-103b-2, hsa-mir-105-1, hsa-mir-105-2, hsa-mir-106a, hsa-mir-106b, hsa-mir-107,
hsa-mir-10a, hsa-mir-10b, hsa-mir-1179, hsa-mir-1180, hsa-mir-1181, hsa-mir-1183, hsa-mir-1184-1, hsa-mir-1202, hsa-mir-1207, hsa-mir-122, hsa-mir-1224, hsa-mir-1227, hsa-mir-1228, hsa-mir-1229, hsa-mir-1231, hsa-mir-1233-1, hsa-mir-1233-2, hsa-mir-1234, hsa-mir-1236, hsa-mir-124-1, hsa-mir-124-2, hsa-mir-124-3, hsa-mir-1245a, hsa-mir-1245b, hsa-mir-1246,
hsa-mir-1247, hsa-mir-1249, hsa-mir-1256, hsa-mir-1258, hsa-mir-125a, hsa-mir-125b-1, hsa-mir-125b-2, hsa-mir-126, hsa-mir-1260a, hsa-mir-1266, hsa-mir-127, hsa-mir-1271, hsa-mir-1273c, hsa-mir-1275, hsa-mir-128-1, hsa-mir-128-2, hsa-mir-1285-1, hsa-mir-1285-2, hsa-mir-1286, hsa-mir-1287, hsa-mir-129-1, hsa-mir-129-2, hsa-mir-1290, hsa-mir-1293, hsa-mir-1296,
hsa-mir-1297, hsa-mir-1299, hsa-mir-1301, hsa-mir-1302-1, hsa-mir-1302-2, hsa-mir-1302-3, hsa-mir-1302-4, hsa-mir-1302-5, hsa-mir-1302-6, hsa-mir-1302-7, hsa-mir-1302-8, hsa-mir-1303, hsa-mir-1305, hsa-mir-130a, hsa-mir-130b, hsa-mir-132, hsa-mir-1322, hsa-mir-1323, hsa-mir-133a-1, hsa-mir-133a-2, hsa-mir-134, hsa-mir-135a-1, hsa-mir-135a-2, hsa-mir-135b, hsa-mir-136,
hsa-mir-138-1, hsa-mir-138-2, hsa-mir-139, hsa-mir-140, hsa-mir-141, hsa-mir-142, hsa-mir-143, hsa-mir-144, hsa-mir-145, hsa-mir-1469, hsa-mir-146a, hsa-mir-146b, hsa-mir-1471, hsa-mir-147a, hsa-mir-147b, hsa-mir-148a, hsa-mir-148b, hsa-mir-149, hsa-mir-150, hsa-mir-151a, hsa-mir-151b, hsa-mir-152, hsa-mir-153-1, hsa-mir-153-2, hsa-mir-154,
hsa-mir-155, hsa-mir-15a, hsa-mir-15b, hsa-mir-16-1, hsa-mir-16-2, hsa-mir-17, hsa-mir-181a-1, hsa-mir-181a-2, hsa-mir-181b-1, hsa-mir-181b-2, hsa-mir-181c, hsa-mir-181d, hsa-mir-182, hsa-mir-1827, hsa-mir-183, hsa-mir-185, hsa-mir-186, hsa-mir-187, hsa-mir-188, hsa-mir-18a, hsa-mir-18b, hsa-mir-1909, hsa-mir-190a, hsa-mir-190b, hsa-mir-191,
hsa-mir-1915, hsa-mir-192, hsa-mir-193a, hsa-mir-193b, hsa-mir-194-1, hsa-mir-194-2, hsa-mir-195, hsa-mir-196a-1, hsa-mir-196a-2, hsa-mir-196b, hsa-mir-197, hsa-mir-1972-1, hsa-mir-198, hsa-mir-199a-1, hsa-mir-199a-2, hsa-mir-199b, hsa-mir-19a, hsa-mir-19b-1, hsa-mir-19b-2, hsa-mir-200a, hsa-mir-200b, hsa-mir-200c, hsa-mir-202, hsa-mir-203a, hsa-mir-204,
hsa-mir-205, hsa-mir-208a, hsa-mir-208b, hsa-mir-20a, hsa-mir-20b, hsa-mir-21, hsa-mir-210, hsa-mir-211, hsa-mir-2110, hsa-mir-212, hsa-mir-214, hsa-mir-215, hsa-mir-216a, hsa-mir-216b, hsa-mir-217, hsa-mir-218-1, hsa-mir-218-2, hsa-mir-22, hsa-mir-221, hsa-mir-222, hsa-mir-223, hsa-mir-224, hsa-mir-2355, hsa-mir-23a, hsa-mir-23b,
hsa-mir-24-1, hsa-mir-24-2, hsa-mir-25, hsa-mir-26a-1, hsa-mir-26a-2, hsa-mir-26b, hsa-mir-27a, hsa-mir-27b, hsa-mir-28, hsa-mir-2861, hsa-mir-296, hsa-mir-297, hsa-mir-298, hsa-mir-299, hsa-mir-29a, hsa-mir-29b-1, hsa-mir-29b-2, hsa-mir-29c, hsa-mir-300, hsa-mir-301a, hsa-mir-301b, hsa-mir-302a, hsa-mir-302b, hsa-mir-302c, hsa-mir-302d,
hsa-mir-302e, hsa-mir-302f, hsa-mir-30a, hsa-mir-30b, hsa-mir-30c-1, hsa-mir-30c-2, hsa-mir-30d, hsa-mir-30e, hsa-mir-31, hsa-mir-3130-1, hsa-mir-3130-2, hsa-mir-3148, hsa-mir-3151, hsa-mir-3163, hsa-mir-3179-1, hsa-mir-3179-2, hsa-mir-3179-3, hsa-mir-3186, hsa-mir-3196, hsa-mir-32, hsa-mir-320a, hsa-mir-320b-1, hsa-mir-320b-2, hsa-mir-320c-1, hsa-mir-320c-2,
hsa-mir-320d-1, hsa-mir-320d-2, hsa-mir-320e, hsa-mir-323a, hsa-mir-323b, hsa-mir-324, hsa-mir-325, hsa-mir-326, hsa-mir-328, hsa-mir-329-1, hsa-mir-329-2, hsa-mir-330, hsa-mir-331, hsa-mir-335, hsa-mir-337, hsa-mir-338, hsa-mir-339, hsa-mir-33a, hsa-mir-33b, hsa-mir-340, hsa-mir-342, hsa-mir-345, hsa-mir-346, hsa-mir-34a, hsa-mir-34b,
hsa-mir-34c, hsa-mir-361, hsa-mir-362, hsa-mir-363, hsa-mir-365a, hsa-mir-365b, hsa-mir-367, hsa-mir-369, hsa-mir-370, hsa-mir-371a, hsa-mir-372, hsa-mir-373, hsa-mir-374a, hsa-mir-374b, hsa-mir-375, hsa-mir-376a-1, hsa-mir-376a-2, hsa-mir-376b, hsa-mir-376c, hsa-mir-377, hsa-mir-378a, hsa-mir-378b, hsa-mir-378c, hsa-mir-378d-1, hsa-mir-378d-2,
hsa-mir-378e, hsa-mir-378f, hsa-mir-378g, hsa-mir-378h, hsa-mir-378i, hsa-mir-379, hsa-mir-381, hsa-mir-382, hsa-mir-383, hsa-mir-384, hsa-mir-3940, hsa-mir-409, hsa-mir-410, hsa-mir-411, hsa-mir-421, hsa-mir-422a, hsa-mir-423, hsa-mir-424, hsa-mir-425, hsa-mir-4257, hsa-mir-429, hsa-mir-4306, hsa-mir-431, hsa-mir-432, hsa-mir-433,
hsa-mir-448, hsa-mir-449a, hsa-mir-449b, hsa-mir-449c, hsa-mir-450a-1, hsa-mir-450a-2, hsa-mir-450b, hsa-mir-451a, hsa-mir-451b, hsa-mir-452, hsa-mir-454, hsa-mir-455, hsa-mir-483, hsa-mir-484, hsa-mir-485, hsa-mir-486-1, hsa-mir-487a, hsa-mir-487b, hsa-mir-488, hsa-mir-489, hsa-mir-490, hsa-mir-491, hsa-mir-492, hsa-mir-493, hsa-mir-494,
hsa-mir-495, hsa-mir-497, hsa-mir-498, hsa-mir-499a, hsa-mir-499b, hsa-mir-500a, hsa-mir-500b, hsa-mir-501, hsa-mir-502, hsa-mir-503, hsa-mir-504, hsa-mir-505, hsa-mir-506, hsa-mir-507, hsa-mir-508, hsa-mir-509-1, hsa-mir-509-2, hsa-mir-509-3, hsa-mir-510, hsa-mir-511, hsa-mir-512-1, hsa-mir-512-2, hsa-mir-513a-1, hsa-mir-513a-2, hsa-mir-513b,
hsa-mir-513c, hsa-mir-514a-1, hsa-mir-514a-2, hsa-mir-514a-3, hsa-mir-515-1, hsa-mir-515-2, hsa-mir-516a-1, hsa-mir-516a-2, hsa-mir-516b-1, hsa-mir-516b-2, hsa-mir-517a, hsa-mir-517c, hsa-mir-518a-1, hsa-mir-518a-2, hsa-mir-518b, hsa-mir-518c, hsa-mir-518e, hsa-mir-518f, hsa-mir-519a-1, hsa-mir-519a-2, hsa-mir-519b, hsa-mir-519c, hsa-mir-519d, hsa-mir-519e, hsa-mir-520a,
hsa-mir-520b, hsa-mir-520c, hsa-mir-520d, hsa-mir-520e, hsa-mir-520f, hsa-mir-520g, hsa-mir-520h, hsa-mir-521-1, hsa-mir-521-2, hsa-mir-522, hsa-mir-523, hsa-mir-524, hsa-mir-525, hsa-mir-526a-1, hsa-mir-526a-2, hsa-mir-526b, hsa-mir-527, hsa-mir-532, hsa-mir-539, hsa-mir-542, hsa-mir-544a, hsa-mir-544b, hsa-mir-545, hsa-mir-548a-1, hsa-mir-548a-2,
hsa-mir-548a-3, hsa-mir-548b, hsa-mir-548c, hsa-mir-548d-1, hsa-mir-548d-2, hsa-mir-550a-1, hsa-mir-550a-2, hsa-mir-550a-3, hsa-mir-550b-1, hsa-mir-550b-2, hsa-mir-551a, hsa-mir-552, hsa-mir-557, hsa-mir-561, hsa-mir-564, hsa-mir-567, hsa-mir-569, hsa-mir-570, hsa-mir-571, hsa-mir-572, hsa-mir-574, hsa-mir-575, hsa-mir-577, hsa-mir-582, hsa-mir-583,
hsa-mir-584, hsa-mir-589, hsa-mir-590, hsa-mir-591, hsa-mir-592, hsa-mir-593, hsa-mir-595, hsa-mir-596, hsa-mir-598, hsa-mir-599, hsa-mir-600, hsa-mir-601, hsa-mir-602, hsa-mir-603, hsa-mir-605, hsa-mir-608, hsa-mir-610, hsa-mir-611, hsa-mir-612, hsa-mir-614, hsa-mir-615, hsa-mir-616, hsa-mir-617, hsa-mir-619, hsa-mir-621,
hsa-mir-622, hsa-mir-624, hsa-mir-625, hsa-mir-627, hsa-mir-628, hsa-mir-629, hsa-mir-630, hsa-mir-632, hsa-mir-633, hsa-mir-635, hsa-mir-636, hsa-mir-637, hsa-mir-638, hsa-mir-640, hsa-mir-641, hsa-mir-642a, hsa-mir-642b, hsa-mir-646, hsa-mir-647, hsa-mir-648, hsa-mir-650, hsa-mir-652, hsa-mir-654, hsa-mir-655, hsa-mir-657,
hsa-mir-658, hsa-mir-659, hsa-mir-660, hsa-mir-661, hsa-mir-662, hsa-mir-663a, hsa-mir-663b, hsa-mir-664a, hsa-mir-668, hsa-mir-671, hsa-mir-675, hsa-mir-7-1, hsa-mir-7-2, hsa-mir-7-3, hsa-mir-708, hsa-mir-711, hsa-mir-718, hsa-mir-744, hsa-mir-758, hsa-mir-760, hsa-mir-765, hsa-mir-766, hsa-mir-767, hsa-mir-769, hsa-mir-873,
hsa-mir-874, hsa-mir-885, hsa-mir-9-1, hsa-mir-9-2, hsa-mir-9-3, hsa-mir-922, hsa-mir-92a-1, hsa-mir-92a-2, hsa-mir-92b, hsa-mir-93, hsa-mir-933, hsa-mir-935, hsa-mir-938, hsa-mir-941-1, hsa-mir-941-3, hsa-mir-941-4, hsa-mir-942, hsa-mir-944, hsa-mir-95, hsa-mir-96, hsa-mir-98, hsa-mir-99a, hsa-mir-99b

microRNA set: Hepatitis
